CAMKK-AMPK signaling cascade
Caenorhabditis elegans, Gene Ontology annotations

The series of molecular signals in which calmodulin-dependent protein kinase activity enabled by a CAMKK directly activates an AMPK. The cascade begins with calmodulin binding calcium which in turn binds CAMKK enabling its calmodulin-dependent protein kinase activity. The cascade ends with AMP-activated protein kinase activity.

Identifier: GO:0061762
Parent terms: is a calcium-mediated signaling
Aspect: biological process
Evidence codes: IBA biological aspect of ancestor

Genes annotated directly (1):
- ckk-1 (Calcium/calmodulin-dependent protein kinase kinase): involved in, IBA
